FIS1 (Homo sapiens): relations recorded in curated interaction databases

FIS1 interacts with A2M (BioGRID) [PMID 21163940]; ABCD3 (BioGRID) [PMID 32877691]; ABHD6 (IntAct/BioGRID) [PMID 32296183]; ACBD3 (BioGRID) [PMID 32877691]; ACBD5 (BioGRID) [PMID 32877691]; AFG3L2 (BioGRID) [PMID 32877691]; AKAP1 (BioGRID) [PMID 32877691]; ALDH3A2 (BioGRID) [PMID 32877691]; ANKLE2 (BioGRID) [PMID 32877691]; APH1A (IntAct/BioGRID) [PMID 32296183]; AQP3 (BioGRID) [PMID 33961781]; ARFGEF3 (BioGRID) [PMID 33961781]; ARHGAP1 (BioGRID) [PMID 32877691]; ARMC10 (BioGRID) [PMID 32877691]; ARMCX2 (BioGRID) [PMID 32877691]; ARMCX3 (BioGRID) [PMID 32877691]; ATAD1 (BioGRID) [PMID 32877691]; ATP12A (BioGRID) [PMID 33961781]; ATP5F1B (IntAct/BioGRID) [PMID 24176932, 32877691]; ATP5PF (BioGRID) [PMID 32877691]; ATP6AP1 (BioGRID) [PMID 32877691]; ATP6AP2 (BioGRID) [PMID 32877691]; ATPAF1 (BioGRID) [PMID 32877691]; BAG6 (BioGRID) [PMID 32877691]; BCAP31 (IntAct/BioGRID) [PMID 21183955].
FIS1 interacts with BCL2L13 (BioGRID) [PMID 32877691]; BLTP3A (BioGRID) [PMID 33961781]; BRF2 (BioGRID) [PMID 33961781]; C15orf48 (BioGRID) [PMID 27499296]; C17orf75 (BioGRID) [PMID 33961781]; C9orf72 (BioGRID) [PMID 32877691]; CASP8 (IntAct/BioGRID) [PMID 21183955]; CCDC47 (BioGRID) [PMID 32877691]; CCNYL1 (BioGRID) [PMID 33961781]; CDCA3 (BioGRID) [PMID 32877691]; CDKAL1 (BioGRID) [PMID 32877691]; CDV3 (BioGRID) [PMID 22939629]; CFL1 (BioGRID) [PMID 31536960]; CHEK2 (BioGRID) [PMID 36736316]; CHMP7 (BioGRID) [PMID 32877691]; CISD1 (BioGRID) [PMID 32877691]; CLCC1 (BioGRID) [PMID 32877691]; COQ9 (BioGRID) [PMID 27499296]; CREB3 (IntAct/BioGRID) [PMID 21516116, 31515488]; CUL3 (BioGRID) [PMID 35563538]; CYB5B (BioGRID) [PMID 32877691]; DCUN1D5 (BioGRID) [PMID 33961781]; DDRGK1 (BioGRID) [PMID 32877691]; DNAJC11 (BioGRID) [PMID 32877691]; DNM1L (IntAct/BioGRID/HPRD) [PMID 12861026, 29464060, 32877691].
FIS1 interacts with DYNLT4 (BioGRID) [PMID 33961781]; EBP (IntAct/BioGRID) [PMID 32296183]; EHBP1 (BioGRID) [PMID 32877691]; EIF4ENIF1 (BioGRID) [PMID 32877691]; EMC1 (BioGRID) [PMID 32877691]; EMC2 (BioGRID) [PMID 32877691]; EMC3 (BioGRID) [PMID 32877691]; ERGIC3 (IntAct/BioGRID) [PMID 32296183]; ESR2 (BioGRID) [PMID 29509190]; ESYT1 (BioGRID) [PMID 32877691]; EVI5L (BioGRID) [PMID 33961781]; EXD2 (BioGRID) [PMID 32877691]; FAF2 (BioGRID) [PMID 32877691]; FAM209A (IntAct/BioGRID) [PMID 32296183]; FAM210B (IntAct/BioGRID) [PMID 32296183]; FAM91A1 (BioGRID) [PMID 33961781]; FBXL4 (BioGRID) [PMID 32877691]; FFAR2 (IntAct/BioGRID) [PMID 32296183]; FKBP8 (BioGRID) [PMID 32877691]; FLOT2 (BioGRID) [PMID 32877691]; FOXA1 (BioGRID) [PMID 30572598]; GBF1 (BioGRID) [PMID 33961781]; GDAP1 (BioGRID) [PMID 21890626]; GK (BioGRID) [PMID 32877691]; GPAM (BioGRID) [PMID 32877691].
FIS1 interacts with HEATR6 (BioGRID) [PMID 33961781]; HK1 (BioGRID) [PMID 32877691]; HK2 (BioGRID) [PMID 32877691]; HSCB (IntAct/BioGRID) [PMID 28380382]; HSD17B4 (BioGRID) [PMID 22939629]; IMMT (BioGRID) [PMID 32877691]; INF2 (BioGRID) [PMID 32877691]; JAGN1 (IntAct/BioGRID) [PMID 32296183]; KASH5 (IntAct/BioGRID) [PMID 25416956]; KCNJ6 (IntAct/BioGRID) [PMID 32296183]; KTN1 (BioGRID) [PMID 32877691]; LEMD3 (BioGRID) [PMID 32877691]; LMAN1 (BioGRID) [PMID 32877691]; LRRK2 (IntAct) [PMID 22639965]; LSG1 (BioGRID) [PMID 32877691]; MARCHF2 (BioGRID) [PMID 32877691]; MARCHF5 (IntAct/BioGRID/HPRD) [PMID 16874301]; MAVS (BioGRID) [PMID 32877691]; MFF (BioGRID) [PMID 32877691]; MFSD4A (BioGRID) [PMID 33961781]; MIEF1 (IntAct/BioGRID) [PMID 21701560, 30894073, 32877691]; MIGA1 (BioGRID) [PMID 32877691]; MLX (BioGRID) [PMID 32877691]; MMGT1 (IntAct/BioGRID) [PMID 32296183]; MTFR1 (BioGRID) [PMID 32877691].
FIS1 interacts with MTFR1L (BioGRID) [PMID 32877691]; MTFR2 (BioGRID) [PMID 32877691]; MTMR3 (BioGRID) [PMID 32877691]; MTX2 (BioGRID) [PMID 32877691]; MTX3 (BioGRID) [PMID 32877691]; MYO19 (BioGRID) [PMID 32877691]; NBAS (BioGRID) [PMID 32877691]; NDUFA4 (BioGRID) [PMID 27499296]; NIPSNAP1 (BioGRID) [PMID 32877691]; NME2 (BioGRID) [PMID 32877691]; NOD2 (IntAct/BioGRID) [PMID 21699783]; NOS3 (IntAct/BioGRID) [PMID 21163940]; OCIAD1 (BioGRID) [PMID 32877691]; OPTN (BioGRID) [PMID 31723608]; PALD1 (BioGRID) [PMID 32877691]; PDCL (BioGRID) [PMID 32877691]; PDZD8 (BioGRID) [PMID 32877691]; PEX1 (BioGRID) [PMID 32877691]; PEX11A (IntAct/BioGRID) [PMID 20826455]; PEX11B (IntAct/BioGRID) [PMID 20826455]; PEX11G (IntAct/BioGRID) [PMID 20826455]; PEX19 (BioGRID) [PMID 32877691]; PEX3 (BioGRID) [PMID 32877691]; PEX5 (BioGRID) [PMID 20178365, 32877691]; PEX6 (BioGRID) [PMID 32877691].
FIS1 interacts with PIGP (IntAct/BioGRID) [PMID 32296183]; PLAA (BioGRID) [PMID 33961781]; PRKACA (BioGRID) [PMID 32877691]; PRKAR2A (BioGRID) [PMID 32877691]; PRKAR2B (BioGRID) [PMID 32877691]; PRKCH (BioGRID) [PMID 32877691]; PRKN (BioGRID) [PMID 23503661]; PTBP3 (IntAct) [PMID 22575643]; PTPN1 (BioGRID) [PMID 32877691]; QSOX1 (BioGRID) [PMID 33961781]; RAB14 (BioGRID) [PMID 33961781]; RAB18 (BioGRID) [PMID 33961781]; RAB24 (BioGRID) [PMID 33961781]; RAB3GAP1 (BioGRID) [PMID 32877691]; RAB3GAP2 (BioGRID) [PMID 32877691]; RAB5B (BioGRID) [PMID 33961781]; RAB7A (BioGRID) [PMID 32877691]; RABGAP1 (BioGRID) [PMID 33961781]; RANBP6 (BioGRID) [PMID 32877691]; RHOT2 (BioGRID) [PMID 32877691]; RMDN3 (BioGRID) [PMID 32877691]; RNASEK (IntAct/BioGRID) [PMID 32296183]; RNF213 (BioGRID) [PMID 32877691]; RPN2 (BioGRID) [PMID 36168628]; RPS27A (HPRD) [PMID 16874301].
FIS1 interacts with SAMM50 (BioGRID) [PMID 32877691]; SCN3B (IntAct/BioGRID) [PMID 32296183]; SEC22B (BioGRID) [PMID 32877691]; SENP2 (BioGRID) [PMID 32877691]; SLC10A6 (IntAct/BioGRID) [PMID 32296183]; SLC14A1 (IntAct/BioGRID) [PMID 32296183]; SLC22A1 (BioGRID) [PMID 31318583]; SLC22A2 (BioGRID) [PMID 31318583]; SLC25A20 (BioGRID) [PMID 33961781]; SLC25A46 (BioGRID) [PMID 32877691]; SLC2A1 (BioGRID) [PMID 33961781]; SLC2A4 (BioGRID) [PMID 33961781]; SMCR8 (BioGRID) [PMID 32877691]; SNAP47 (BioGRID) [PMID 32877691]; SOAT1 (BioGRID) [PMID 32877691]; SPCS1 (BioGRID) [PMID 32296183]; SPG11 (BioGRID) [PMID 33961781]; SQSTM1 (BioGRID) [PMID 32877691]; STBD1 (BioGRID) [PMID 32877691]; STIM1 (BioGRID) [PMID 32877691]; SYAP1 (BioGRID) [PMID 32877691]; TACC1 (BioGRID) [PMID 32877691]; TARBP1 (BioGRID) [PMID 33961781]; TBC1D15 (BioGRID) [PMID 23077178, 32877691, 33961781]; TBC1D17 (BioGRID) [PMID 32877691, 33961781].
FIS1 interacts with TBK1 (BioGRID) [PMID 37506885]; TBRG4 (BioGRID) [PMID 33961781]; TDRKH (BioGRID) [PMID 32877691]; TEX2 (BioGRID) [PMID 32877691]; TMEM14B (IntAct/BioGRID) [PMID 32296183]; TMEM209 (BioGRID) [PMID 32877691]; TMPPE (IntAct/BioGRID) [PMID 32296183]; TOMM40 (BioGRID) [PMID 22939629]; TOMM70 (BioGRID) [PMID 32877691]; TRABD (BioGRID) [PMID 32877691]; TRIM25 (BioGRID) [PMID 29117863]; TRIM67 (BioGRID) [PMID 36215168]; TTC1 (BioGRID) [PMID 32877691]; TUBA1C (BioGRID) [PMID 33961781]; UBA52 (HPRD) [PMID 16874301]; UBB (HPRD) [PMID 16874301]; UBC (IntAct/HPRD) [PMID 16874301]; UBXN4 (BioGRID) [PMID 32877691]; USP24 (BioGRID) [PMID 33961781]; USP30 (BioGRID) [PMID 32877691]; VAMP3 (BioGRID) [PMID 32877691]; VAPB (BioGRID) [PMID 32877691]; VIPAS39 (BioGRID) [PMID 32877691]; VKORC1 (BioGRID) [PMID 21103663]; VMA21 (BioGRID) [PMID 32877691].
FIS1 interacts with VPS13A (BioGRID) [PMID 32877691, 33961781]; VPS13D (BioGRID) [PMID 32877691]; VRK2 (BioGRID) [PMID 32877691]; WDR41 (BioGRID) [PMID 32877691]; YKT6 (BioGRID) [PMID 32877691]; YME1L1 (BioGRID) [PMID 32877691]; ZC3HAV1 (BioGRID) [PMID 32877691]; ZFYVE26 (BioGRID) [PMID 33961781].
FIS1 is in a complex with DNM1L (CORUM) [PMID 12861026].